dendriole
Mus musculus, Gene Ontology annotations

Small dendrites that makes up a brush structure found as the terminal specialization of a dendrite of a unipolar brush cell (UBC).

Identifier: GO:0044293
Parent terms: is a dendrite terminus
Aspect: cellular component
Evidence codes: IDA direct assay

Genes annotated directly (2):
- Grm1 (glutamate receptor, metabotropic 1): is active in, IDA PMID:16957075 | located in, IDA PMID:33488348
- Calb2 (calbindin 2): located in, IDA PMID:33488348
